# chemical compound accumulation: decreased (geranic acid)

Organism: Saccharomyces cerevisiae S288C
Source: Saccharomyces Genome Database phenotype annotations

Genes whose perturbation gives this phenotype (2):
- ADH4 (alcohol dehydrogenase ADH4): null, classical genetics PMID:33713103
- ADH6 (NADP-dependent alcohol dehydrogenase): null, classical genetics PMID:33713103

Parent terms: is a chemical compound accumulation: decreased
